# oxidoreductase activity, acting on the CH-NH group of donors, oxygen as acceptor

Organism: Dictyostelium discoideum
Source: Gene Ontology annotations
Aspect: molecular function
Evidence codes: IEA electronic annotation

Catalysis of an oxidation-reduction (redox) reaction in which a CH-NH group acts as a hydrogen or electron donor and reduces oxygen.

Genes annotated directly (1):
- DDB_G0280851 (hypothetical protein): enables, IEA

Further genes annotated to more specific terms (1):
DDB_G0291301

Identifier: GO:0016647
Parent terms: is a oxidoreductase activity, acting on the CH-NH group of donors
Child terms with annotated genes: sarcosine oxidase activity (1); L-pipecolate oxidase activity (1)
